hindlimb digit 5 metatarsal
Mus musculus, Alliance of Genome Resources curated wild-type expression

Identifier: EMAPA:19131
Parent terms: is a metatarsal bone; part of hindlimb digit 5
Aspect: anatomical structure

Genes expressed here (73):
- Flnb (filamin, beta): (TS23, RNA in situ) PMID:21267068
- Hes1 (hes family bHLH transcription factor 1): (TS23, RNA in situ) PMID:21267068
- Extl1 (exostosin-like glycosyltransferase 1): (TS23, RNA in situ) PMID:21267068
- Thsd4 (thrombospondin, type I, domain containing 4): (TS23, RNA in situ) PMID:21267068
- Zim1 (zinc finger, imprinted 1): (TS23, RNA in situ) PMID:21267068
- Wwp2 (WW domain containing E3 ubiquitin protein ligase 2): (TS23, RNA in situ) PMID:21267068
- Mycl (Mycl proto-oncogene, bHLH transcription factor): (TS23, RNA in situ) PMID:21267068
- Foxp2 (forkhead box P2): (TS23, RNA in situ) PMID:21267068
- Thbd (thrombomodulin): (TS23, RNA in situ) PMID:21267068
- Trpv4 (transient receptor potential cation channel, subfamily V, member 4): (TS23, RNA in situ) PMID:21267068
- Gli1 (GLI-Kruppel family member GLI1): (TS23, RNA in situ) PMID:21267068
- Sox8 (SRY (sex determining region Y)-box 8): (TS23, RNA in situ) PMID:21267068
- Gdf10 (growth differentiation factor 10): (TS23, RNA in situ) PMID:21267068
- Mef2c (myocyte enhancer factor 2C): (TS23, RNA in situ) PMID:21267068
- Fmod (fibromodulin): (TS23, RNA in situ) PMID:21267068
- Olfml2b (olfactomedin-like 2B): (TS23, RNA in situ) PMID:21267068
- Foxp1 (forkhead box P1): (TS23, RNA in situ) PMID:21267068
- Runx1 (runt related transcription factor 1): (TS23, RNA in situ) PMID:21267068
- Mtss2 (MTSS I-BAR domain containing 2): (TS23, RNA in situ) PMID:21267068
- Col27a1 (collagen, type XXVII, alpha 1): (TS23, RNA in situ) PMID:21267068
- Hoxd13 (homeobox D13): (TS23, RNA in situ) PMID:21267068
- Loxl3 (lysyl oxidase-like 3): (TS23, RNA in situ) PMID:21267068
- Ss18l2 (SS18, nBAF chromatin remodeling complex subunit like 2): (TS23, RNA in situ) PMID:21267068
- Abtb2 (ankyrin repeat and BTB domain containing 2): (TS23, RNA in situ) PMID:21267068
- Lpar4 (lysophosphatidic acid receptor 4): (TS23, RNA in situ) PMID:21267068
- Pamr1 (peptidase domain containing associated with muscle regeneration 1): (TS23, RNA in situ) PMID:21267068
- Foxc2 (forkhead box C2): (TS23, RNA in situ) PMID:21267068
- Hs3st3a1 (heparan sulfate (glucosamine) 3-O-sulfotransferase 3A1): (TS23, RNA in situ) PMID:21267068
- Col15a1 (collagen, type XV, alpha 1): (TS23, RNA in situ) PMID:21267068
- Slc26a2 (solute carrier family 26 (sulfate transporter), member 2): (TS23, RNA in situ) PMID:21267068
- Ncmap (noncompact myelin associated protein): (TS23, RNA in situ) PMID:21267068
- Gale (galactose-4-epimerase, UDP): (TS23, RNA in situ) PMID:21267068
- Epha7 (Eph receptor A7): (TS23, RNA in situ) PMID:21267068
- Pcdh11x (protocadherin 11 X-linked): (TS23, RNA in situ) PMID:21267068
- Fibin (fin bud initiation factor homolog (zebrafish)): (TS23, RNA in situ) PMID:21267068
- Unc5a (unc-5 netrin receptor A): (TS23, RNA in situ) PMID:21267068
- H2-T22 (histocompatibility 2, T region locus 22): (TS23, RNA in situ) PMID:21267068
- Serpine2 (serine (or cysteine) peptidase inhibitor, clade E, member 2): (TS23, RNA in situ) PMID:21267068
- Smoc1 (SPARC related modular calcium binding 1): (TS23, RNA in situ) PMID:21267068
- Klf2 (Kruppel-like transcription factor 2 (lung)): (TS23, RNA in situ) PMID:21267068
- Wnk4 (WNK lysine deficient protein kinase 4): (TS23, RNA in situ) PMID:21267068
- Bmp3 (bone morphogenetic protein 3): (TS23, RNA in situ) PMID:21267068
- Mllt3 (myeloid/lymphoid or mixed-lineage leukemia; translocated to, 3): (TS23, RNA in situ) PMID:21267068
- Robo1 (roundabout guidance receptor 1): (TS23, RNA in situ) PMID:21267068
- Mn1 (Mn1 proto-oncogene, transcriptional regulator): (TS23, RNA in situ) PMID:21267068
- Hmga2 (high mobility group AT-hook 2): (TS23, RNA in situ) PMID:21267068
- Slc35e3 (solute carrier family 35, member E3): (TS23, RNA in situ) PMID:21267068
- Htra1 (HtrA serine peptidase 1): (TS23, RNA in situ) PMID:21267068
- Fgfrl1 (fibroblast growth factor receptor-like 1): (TS23, RNA in situ) PMID:21267068
- Runx2 (runt related transcription factor 2): (TS23, RNA in situ) PMID:21267068
- Stat3 (signal transducer and activator of transcription 3): (TS23, RNA in situ) PMID:21267068
- Fzd9 (frizzled class receptor 9): (TS23, RNA in situ) PMID:21267068
- Cthrc1 (collagen triple helix repeat containing 1): (TS23, RNA in situ) PMID:21267068
- Scrg1 (scrapie responsive gene 1): (TS23, RNA in situ) PMID:21267068
- Matn3 (matrilin 3): (TS23, RNA in situ) PMID:21267068
- Sdc4 (syndecan 4): (TS23, RNA in situ) PMID:21267068
- Erg (ETS transcription factor): (TS23, RNA in situ) PMID:21267068
- Ccn2 (cellular communication network factor 2): (TS23, RNA in situ) PMID:21267068
- Hip1r (huntingtin interacting protein 1 related): (TS23, RNA in situ) PMID:21267068
- Zscan26 (zinc finger and SCAN domain containing 26): (TS23, RNA in situ) PMID:21267068
- Jun (Jun proto-oncogene, AP-1 transcription factor subunit): (TS23, RNA in situ) PMID:21267068
- Irx2 (Iroquois homeobox 2): (TS23, RNA in situ) PMID:21267068
- Plcd1 (phospholipase C, delta 1): (TS23, RNA in situ) PMID:21267068
- Scx (scleraxis scleraxis bHLH transcription factor): (TS23, RNA in situ) PMID:21267068
- Fat3 (FAT atypical cadherin 3): (TS23, RNA in situ) PMID:21267068
- Chst15 (carbohydrate sulfotransferase 15): (TS23, RNA in situ) PMID:21267068
- Tgfbi (transforming growth factor, beta induced): (TS23, RNA in situ) PMID:21267068
- Mir700 (microRNA 700): (TS23, RNA in situ) PMID:21267068
- Zfp469 (zinc finger protein 469): (TS23, RNA in situ) PMID:21267068
- Hs6st2 (heparan sulfate 6-O-sulfotransferase 2): (TS23, RNA in situ) PMID:21267068
- Tox (thymocyte selection-associated high mobility group box): (TS23, RNA in situ) PMID:21267068
- Runx3 (runt related transcription factor 3): (TS23, RNA in situ) PMID:21267068
- Irx1 (Iroquois homeobox 1): (TS23, RNA in situ) PMID:21267068
